Organism: Rattus norvegicus
Source: Gene Ontology annotations
Aspect: molecular function
Evidence codes: EXP inferred from experiment; IBA biological aspect of ancestor; IDA direct assay; IEA electronic annotation; ISO sequence orthology; ISS sequence or structural similarity; TAS traceable author statement

Genes annotated directly (3):
- Sdsl (serine dehydratase-like): enables, IDA PMID:33079132; IEA; ISO
- Srr (serine racemase): enables, IEA; ISS; IBA; ISO
- Sds (serine dehydratase): enables, TAS PMID:11906824; IDA PMID:15618015; EXP PMID:7581747; IEA; 2 more

GO term: L-serine ammonia-lyase activity
Catalysis of the reaction: L-serine = pyruvate + NH4+.
Identifier: GO:0003941
Synonyms: L-serine deaminase activity; L-serine hydro-lyase (deaminating) activity
Parent terms: is a ammonia-lyase activity
